# Abnormal circulating tyrosine concentration

Organism: Homo sapiens
Source: Human Phenotype Ontology gene annotations

Any deviation from the normal concentration of tyrosine in the blood circulation.

Genes with this phenotype in their diseases (2):
- HPD (4-hydroxyphenylpyruvate dioxygenase): Hawkinsinuria (ORPHA:2118, very frequent)
- PNPO (pyridoxamine 5'-phosphate oxidase): Pyridoxamine-5-phosphate deficiency-developmental and epileptic encephalopathy (ORPHA:79096, occasional)

Further genes annotated to more specific terms (6):
BCS1L, FAH, MPV17, SLC25A13, TAT, TFAM

Identifier: HP:0010917
Synonyms: Abnormal tyrosine level
Parent terms: is a Abnormal circulating aromatic amino acid concentration
Child terms with annotated genes: Hypertyrosinemia (7)
